# ZNF592

Organism: Homo sapiens
Source: Harmonizome dataset Pathway Commons Protein-Protein Interactions
Set type: interacting protein
Association: protein-protein associations from low-throughput or high-throughput protein-protein interaction data
Measurement: association by data aggregation

zinc finger protein 592. This gene is thought to play a role in a complex developmental pathway and the regulation of genes involved in cerebellar development. Mutations in this gene have been associated with autosomal recessive spinocerebellar ataxia. [provided by RefSeq, Jan 2011] (NCBI Entrez Gene Database, 9640)

Genes (127):
- ACADM (acyl-CoA dehydrogenase medium chain)
- ADARB2 (adenosine deaminase RNA specific B2 (inactive))
- ADH5 (alcohol dehydrogenase 5 (class III), chi polypeptide)
- ADNP (activity dependent neuroprotector homeobox)
- ALDH18A1 (aldehyde dehydrogenase 18 family member A1)
- ALPP (alkaline phosphatase, placental)
- ARID4A (AT-rich interaction domain 4A)
- ARID4B (AT-rich interaction domain 4B)
- ARID5B (AT-rich interaction domain 5B)
- BBX (BBX high mobility group box domain containing)
- BCKDK (branched chain keto acid dehydrogenase kinase)
- BCL11A (BCL11 transcription factor A)
- BCL11B (BCL11 transcription factor B)
- BEND3 (BEN domain containing 3)
- BRMS1 (BRMS1 transcriptional repressor and anoikis regulator)
- BRMS1L (BRMS1 like transcriptional repressor)
- CDK2AP1 (cyclin dependent kinase 2 associated protein 1)
- CDYL (chromodomain Y like)
- CENPV (centromere protein V)
- CHD2 (chromodomain helicase DNA binding protein 2)
- CHD3 (chromodomain helicase DNA binding protein 3)
- CHD4 (chromodomain helicase DNA binding protein 4)
- CHD8 (chromodomain helicase DNA binding protein 8)
- CSNK2A1 (casein kinase 2 alpha 1)
- CSNK2B (casein kinase 2 beta)
- CTBP1 (C-terminal binding protein 1)
- DHX30 (DExH-box helicase 30)
- DNTTIP1 (deoxynucleotidyltransferase terminal interacting protein 1)
- EHMT2 (euchromatic histone lysine methyltransferase 2)
- EMSY (EMSY transcriptional repressor, BRCA2 interacting)
- ESD (esterase D)
- FAM120C (family with sequence similarity 120 member C)
- GATAD1 (GATA zinc finger domain containing 1)
- GATAD2A (GATA zinc finger domain containing 2A)
- GATAD2B (GATA zinc finger domain containing 2B)
- GSE1 (Gse1 coiled-coil protein)
- H2BC21 (H2B clustered histone 21)
- HDAC1 (histone deacetylase 1)
- HDAC2 (histone deacetylase 2)
- HDIP1 (HDAC and MIER1 interacting protein 1)
- HMG20A (high mobility group 20A)
- HMG20B (high mobility group 20B)
- IDH2 (isocitrate dehydrogenase (NADP(+)) 2)
- IKZF1 (IKAROS family zinc finger 1)
- IKZF2 (IKAROS family zinc finger 2)
- ING1 (inhibitor of growth family member 1)
- ING2 (inhibitor of growth family member 2)
- INO80B (INO80 complex subunit B)
- INTS3 (integrator complex subunit 3)
- INTS5 (integrator complex subunit 5)
- INTS6 (integrator complex subunit 6)
- KDM1A (lysine demethylase 1A)
- KDM5A (lysine demethylase 5A)
- KPNA1 (karyopherin subunit alpha 1)
- KPNA3 (karyopherin subunit alpha 3)
- KPNA4 (karyopherin subunit alpha 4)
- KPNA6 (karyopherin subunit alpha 6)
- LAMTOR5 (late endosomal/lysosomal adaptor, MAPK and MTOR activator 5)
- MBD2 (methyl-CpG binding domain protein 2)
- MBD3 (methyl-CpG binding domain protein 3)
- MIDEAS (mitotic deacetylase associated SANT domain protein)
- MIER1 (MIER1 transcriptional regulator)
- MIER2 (MIER family member 2)
- MIER3 (MIER family member 3)
- MTA1 (metastasis associated 1)
- MTA2 (metastasis associated 1 family member 2)
- MTA3 (metastasis associated 1 family member 3)
- OGT (O-linked N-acetylglucosamine (GlcNAc) transferase)
- PARP12 (poly(ADP-ribose) polymerase family member 12)
- PFDN2 (prefoldin subunit 2)
- PFDN5 (prefoldin subunit 5)
- PFDN6 (prefoldin subunit 6)
- PHF12 (PHD finger protein 12)
- PHF21A (PHD finger protein 21A)
- PPP1R10 (protein phosphatase 1 regulatory subunit 10)
- PWWP2A (PWWP domain containing 2A)
- RANGAP1 (Ran GTPase activating protein 1)
- RB1 (RB transcriptional corepressor 1)
- RBAK (RB associated KRAB zinc finger)
- RBBP4 (RB binding protein 4, chromatin remodeling factor)
- RBBP7 (RB binding protein 7, chromatin remodeling factor)
- RCOR1 (REST corepressor 1)
- RCOR2 (REST corepressor 2)
- RCOR3 (REST corepressor 3)
- RERE (arginine-glutamic acid dipeptide repeats)
- RREB1 (ras responsive element binding protein 1)
- RSBN1 (round spermatid basic protein 1)
- SAP130 (Sin3A associated protein 130)
- SAP30 (Sin3A associated protein 30)
- SAP30L (SAP30 like)
- SART1 (spliceosome associated factor 1, recruiter of U4/U6.U5 tri-snRNP)
- SIN3A (SIN3 transcription regulator family member A)
- SIN3B (SIN3 transcription regulator family member B)
- SINHCAF (SIN3-HDAC complex associated factor)
- SMAD9 (SMAD family member 9)
- SPTBN1 (spectrin beta, non-erythrocytic 1)
- SRSF11 (serine and arginine rich splicing factor 11)
- STOM (stomatin)
- SUDS3 (SIN3A corepressor complex component SDS3)
- SUMO1 (small ubiquitin like modifier 1)
- TBL1XR1 (TBL1X/Y related 1)
- TNRC18 (trinucleotide repeat containing 18)
- TRERF1 (transcriptional regulating factor 1)
- TRMT61A (tRNA methyltransferase 61A)
- UBC (ubiquitin C)
- VBP1 (VHL binding protein 1)
- WDR33 (WD repeat domain 33)
- WDR5 (WD repeat domain 5)
- ZBTB2 (zinc finger and BTB domain containing 2)
- ZMYM2 (zinc finger MYM-type containing 2)
- ZMYM3 (zinc finger MYM-type containing 3)
- ZMYND11 (zinc finger MYND-type containing 11)
- ZMYND8 (zinc finger MYND-type containing 8)
- ZNF106 (zinc finger protein 106)
- ZNF174 (zinc finger protein 174)
- ZNF217 (zinc finger protein 217)
- ZNF317 (zinc finger protein 317)
- ZNF362 (zinc finger protein 362)
- ZNF462 (zinc finger protein 462)
- ZNF512B (zinc finger protein 512B)
- ZNF516 (zinc finger protein 516)
- ZNF521 (zinc finger protein 521)
- ZNF609 (zinc finger protein 609)
- ZNF687 (zinc finger protein 687)
- ZNF768 (zinc finger protein 768)
- ZNF827 (zinc finger protein 827)
- ZSCAN12 (zinc finger and SCAN domain containing 12)

Link: http://www.ncbi.nlm.nih.gov/gene/9640
